Disease: spermatogenic failure 72
Species: Drosophila melanogaster
Database: Alliance of Genome Resources disease annotations
Description: A spermatogenic failure characterized by multiple morphologic abnormalities of the sperm flagella, resulting in lack of sperm motility, that has material basis in homozygous mutation in the WDR19 gene on chromosome 4p14.
Identifier: DOID:0070571
Synonyms: SPGF72
Parent terms: is a autosomal recessive disease; is a spermatogenic failure
Evidence codes: IEA electronic annotation

Associated genes (1):
- Oseg6 (Outer segment 6): implicated via orthology, IEA based on WDR19 (Hsa)
